# polyadenylation-dependent ncRNA catabolic process

Organism: Rattus norvegicus
Source: Gene Ontology annotations
Aspect: biological process
Evidence codes: IBA biological aspect of ancestor; IEA electronic annotation; ISO sequence orthology

The chemical reactions and pathways resulting in the breakdown of a noncoding RNA (ncRNA) molecule, initiated by the enzymatic addition of a sequence of adenylyl residues (polyadenylation) at the 3' end the target ncRNA.

Genes annotated directly (2):
- Tent4a (terminal nucleotidyltransferase 4A): involved in, IBA
- Tent4b (terminal nucleotidyltransferase 4B): involved in, IEA; ISO

Identifier: GO:0043634
Parent terms: is a polyadenylation-dependent RNA catabolic process
